Organism: Homo sapiens
Source: Gene Ontology annotations
Aspect: biological process
Evidence codes: IBA biological aspect of ancestor; IDA direct assay; IEA electronic annotation; ISS sequence or structural similarity

Genes annotated directly (6):
- CYREN (cell cycle regulator of NHEJ): involved in, ISS; IEA
- TCF3 (transcription factor 3): acts upstream of or within, IDA PMID:16428437 | involved in, IBA
- PRKDC (protein kinase, DNA-activated, catalytic subunit): involved in, IBA
- XRCC4 (X-ray repair cross complementing 4): involved in, IBA
- NHEJ1 (non-homologous end joining factor 1): involved in, IDA PMID:20558749
- LIG4 (DNA ligase 4): involved in, IBA

Further genes annotated to more specific terms (4):
NCAPH SMC2 SMC4 YY1

GO term: immunoglobulin V(D)J recombination
The process in which immunoglobulin gene segments are recombined within a single locus utilizing the conserved heptamer and nonomer recombination signal sequences (RSS). For immunoglobulin heavy chains V, D, and J gene segments are joined, and for immunoglobulin light chains V and J gene segments are joined.
Identifier: GO:0033152
Synonyms: immunoglobulin V(D)J joining
Parent terms: is a somatic recombination of immunoglobulin gene segments; is a V(D)J recombination
Child terms with annotated genes: immunoglobulin heavy chain V-D-J recombination (4)
